# PD119114

Organism: Homo sapiens
Source: Probes & Drugs

Targets (7):
- TSHR (thyroid stimulating hormone receptor): biochemical pActivity 5.0
- CYP2D6 (cytochrome P450 family 2 subfamily D member 6 (gene/pseudogene)): biochemical pActivity 6.3
- CYP1A2 (cytochrome P450 family 1 subfamily A member 2): biochemical pActivity 5.0
- NFKB1 (nuclear factor kappa B subunit 1): biochemical pActivity 6.4
- CHRM1 (cholinergic receptor muscarinic 1): biochemical pActivity 4.9
- CYP2C19 (cytochrome P450 family 2 subfamily C member 19): biochemical pActivity 5.35
- CYP2C9 (cytochrome P450 family 2 subfamily C member 9): biochemical pActivity 4.7
